Gene list: TG(22:5(4Z,7Z,10Z,13Z,16Z)/14:0/18:3(9Z,12Z,15Z))
Species: Homo sapiens
Database: Harmonizome dataset HMDB Metabolites of Enzymes
Link: http://www.hmdb.ca/metabolites/HMDB54910
Set type: metabolite
Association: protein-metabolite associations by manual literature curation
Measurement: association by literature curation

Genes (34):
APOA1, APOA4, APOA5, APOB, APOC3, APOE, CD36, CEL, CES1, CETP, CPT1A, CPT1B, CPT2, DGAT1, DGAT2, LIPA, LIPC, LIPE, LIPF, LIPG, LPL, MGLL, MOGAT1, MOGAT2, MOGAT3,
MTTP, P4HB, PLB1, PNLIP, PNLIPRP1, PNLIPRP2, PNPLA3, PNPLA4, SLC27A1
